Organism: Mus musculus
Source: singleCellBase
Tissue: Ventricle

Markers, PMID 29727663 (2):
Acta2, Foxj1

Cell type: Ependymal cells, Ventricle
Papers: Single-Cell Transcriptomics and Fate Mapping of Ependymal Cells Reveals an Absence of Neural Stem Cell Function
